# Abnormal occipital bone morphology

Organism: Homo sapiens
Source: Human Phenotype Ontology gene annotations

Abnormality of the occipital bone of the skull.

Genes with this phenotype in their diseases (3):
- FIG4 (FIG4 phosphoinositide 5-phosphatase): Yunis-Varon syndrome (ORPHA:3472, frequent)
- RTTN (rotatin): Microcephalic cortical malformations-short stature due to RTTN deficiency (ORPHA:468631, occasional)
- VAC14 (VAC14 component of PIKFYVE complex): Yunis-Varon syndrome (ORPHA:3472, frequent)

Further genes annotated to more specific terms (127):
ADSL, ALX4, AMER1, ASPM, ATP6V1B2, ATP7A, CCDC22, CDK13, CDKN1C, CHUK, CNOT1, CNOT3, CTNNB1, CTSK, CYP27B1, CYP2R1, DLL3, DPM1, DPYSL5, DYRK1A, EHMT1, ERF, EZH2, FEM1B, FGFR2,
FLNA, FLNB, GDF11, GeneID:105259599, GJA5, GJA8, GLI3, HES7, HK1, HRAS, HYMAI, IFT122, IFT43, IFT52, IFT81, IGF2, IL11RA, INPPL1, ITCH, JKAMP, KAT6B, KATNB1, KCNQ1, KCNQ1OT1, KDM2B,
KIF11, KIF7, KRAS, LFNG, MAN1B1, MAN2B1, MCTP2, MED12, MESP2, METTL23, MOGS, MYCN, NDE1, NEUROG1, NFIX, NOTCH2, NRAS, OCA2, OCRL, OTUD6B, PAN2, PEX1, PEX10, PEX11B, PEX12,
PEX13, PEX14, PEX16, PEX19, PEX2, PEX26, PEX3, PEX5, PEX6, PIGA, PIGN, PLAGL1, PPIB, PPP1R21, PPP2R5C, PTCH1, RALGAPA1, RELN, RIPPLY2, RNU4-2, RNU4ATAC, RPS23, SATB2, SETD1B, SH3PXD2B,
SLC25A12, SLC34A3, SLC35A1, SMG9, SNRPN, SOX6, SYNE1, TAF1, TBC1D24, TBC1D7, TBX6, TFAP2B, TMEM70, TOR1A, TUBB3, TWIST1, UBE3A, UBE3B, UFC1, VDR, VPS35L, WASHC5, WDR19, WDR35, WDR73,
ZIC1, ZIC4

Identifier: HP:0012294
Synonyms: Abnormality of the occipital bone
Parent terms: is a Abnormal calvaria morphology
Child terms with annotated genes: Abnormal shape of the occiput (128)
